Gene set: 19096012-TableS3
Species: Homo sapiens
Database: Harmonizome dataset GeneSigDB Published Gene Signatures
Study: PMID:19096012
Link: http://genesigdb.org/genesigdb/signaturedetail.jsp?signatureId=19096012-TableS3
Set type: PubMedID
Association: gene-PubMedID associations by PubMedID of publication reporting gene signature
Measurement: association by data aggregation

Genes (353):
RAB20, UNC93B2, SLC1A3, TPST2, HSD11B1, GNPTAB, SFT2D2, CCL5, RNF125, CCL8, RENBP, ATP13A2, SNAP29, RHBDF2, NPC1, UBR2, STK3, ATP6V0A1, APOL3, TOR4A, KIAA0930, RUFY3, ADA2, GBA1, LAD1,
PLXNC1, WARS1, ABHD3, ALDH1A1, IFIH1, LIPA, CFB, OSBPL11, MPP1, ATG4A, CASP1, DMXL1, ARNT2, PTPN12, RSU1, TLE4, NTAN1, PDIA4, SCPEP1, YBX3, MEGF9, PARP12, CDC50A, P2RY14, PLEKHG3,
GRN, BTN3A3, ERLIN1, ATP6V1B2, RNF111, TM9SF4, FCGR1A, SLAMF8, PPP1R3D, GPR65, NAGK, ANKMY2, C1QA, SLC30A1, AP1S2, SPCS3, PLSCR1, ST3GAL5, KIF13B, SEC23B, GALC, SLC33A1, DGLUCY, SGK1, TLR1,
OSBPL3, FNDC3A, LILRA6, LAIR1, SIGLEC1, MR1, TBXAS1, ZNF217, THEMIS2, IFNG, CMKLR1, TLR8, SLC6A12, CA11, CTSD, ATG7, SIK1, SMPDL3A, ZFYVE16, APOC1, C3AR1, SAMD4A, CHIT1, CTSL, RRAGD,
SNX10, DOCK4, USP15, CTSB, TMED5, HCK, MVB12B, SHTN1, GCH1, LGALS8, CXCL11, GK, WASHC4, MNDA, ENTPD1, TMBIM1, DPYD, FKBP15, LILRB2, SLC29A3, KCNMA1, TSPAN4, ELN, TCF7L2, RHOT1,
PLEKHB2, N4BP2L1, IVNS1ABP, SYNJ1, TNFSF13, APLP2, GLA, SGK3, FES, RNF13, TAPBPL, HSD17B4, TBC1D2, AOAH, ASAH1, CD68, TNFSF10, IL15RA, EDEM2, NUP58, RBM47, NEU1, ADGRE2, GBP1, MLEC,
CDS2, HK3, ODR4, ALAS1, STAT1, HSPBAP1, ARFGAP3, LGALS9, CPM, TCIRG1, RNF114, CITED2, RAB1A, ATP6V1C1, MARCHF1, MOSPD2, RHOQP2, FCGR3B, CXCL9, IGSF6, WSB1, FGL2, RMDN3, TMEM41B, INSIG2,
GLUL, CAST, MFSD1, QKI, CD33, SIGLEC7, M6PR, UBE2L6, TIMP2, CEBPD, ACP2, SAMHD1, FICD, ATP2A2, CYFIP1, PSTPIP2, LARP4, STOM, ATP10D, CD300A, PADI2, RAPGEF2, CXCL10, GSAP, IDS,
NPL, NBN, NAIP, CBR1, NFE2L2, GPNMB, CD163, REEP4, TRMT1L, CASP4, CYBB, PANK2, TRPM2, ALDH3B1, SIDT2, MANBA, SEC14L1, GAS7, FCER1G, TYROBP, TMEM33, FERRY3, SERPING1, ATP6V0C, DNASE1L1,
LAMP2, HPS5, CTSZ, CTBS, DNAAF4, RHOQ, ERO1A, WIPI1, HMOX1, FTH1, ALOX15B, DDIT3, GZMA, LAP3, GNPDA1, RIGI, SLC48A1, TMEM140, FEM1B, CASP5, TMEM268, H2AC19, SLC7A7, GM2A, KCNJ2,
GCA, CD38, GAA, JAK2, MAFB, PHKB, C2CD2L, CREG1, CTSS, CYRIA, TUT7, SLAMF7, PLA2G7, SCML1, CEACAM1, SLC47A1, TBC1D8, TBC1D9, TRIM14, MICB, SDC3, CCRL2, VNN2, MCOLN1, CNDP2,
SLC31A1, C1GALT1C1, KCTD12, APOE, CASP7, DICER1, IDO1, DMXL2, SERPINA1, NSF, ADAP2, IL10RA, APOL1, STX12, FMO2, SCARB2, SIRPA, PILRA, ETNK1, OPTN, IDH1, XAF1, SH3BP2, IFIT5, RASSF4,
ABCA1, SLC31A2, APOL6, CCR1, GPR137B, DENND1B, TNS3, BAZ1A, SAT1, SLC67A1, CHI3L1, IGF2R, AKAP10, CD14, MT1G, LST1, GNS, TLR2, CALCOCO2, NCF2, VAMP5, MS4A6A, RNF130, NADK, PRNP,
C1QB, DYSF, SECTM1, FYB1, OAS1, WASHC2C, AIM2, ZNF189, GCLC, SDHB, AIF1, MCTP1, SOS2, MITF, NCF1, CD46, PLA2G15, PLD3, ENTPD6, TCN2, BACH1, ME1, SCO2, RGL1, PTGER2,
DUSP6, SLC11A2, SNX27
